GO term: steroid catabolic process
Species: Rattus norvegicus
Database: Gene Ontology annotations
Description: The chemical reactions and pathways resulting in the breakdown of steroids, compounds with a 1,2,cyclopentanoperhydrophenanthrene nucleus.
Identifier: GO:0006706
Synonyms: steroid breakdown; steroid catabolism; steroid degradation
Parent terms: is a steroid metabolic process; is a lipid catabolic process
Child terms with annotated genes: androgen catabolic process (5); estrogen catabolic process (2); glucocorticoid catabolic process (2); C21-steroid hormone catabolic process (1); sterol catabolic process (8); vitamin D catabolic process (4); brexanolone catabolic process (1)
Aspect: biological process
Evidence codes: IBA biological aspect of ancestor; IDA direct assay; IEA electronic annotation; ISO sequence orthology; TAS traceable author statement

Genes annotated directly (12):
- Cbr1l1 (carbonyl reductase 1 like 1): involved in, IDA PMID:7705364
- Srd5a2 (steroid 5 alpha-reductase 2): involved in, IDA PMID:1527072
- Cyp27a1 (cytochrome P450, family 27, subfamily a, polypeptide 1): involved in, TAS PMID:12909643; IEA
- Cbr1 (carbonyl reductase 1): involved in, IDA PMID:7705364
- Cyp24a1 (cytochrome P450, family 24, subfamily a, polypeptide 1): involved in, IEA
- Cyp1a1 (cytochrome P450, family 1, subfamily a, polypeptide 1): involved in, IBA
- Cbr1l2 (carbonyl reductase 1 like 2): involved in, IDA PMID:7705364
- Cyp1a2 (cytochrome P450, family 1, subfamily a, polypeptide 2): involved in, IBA; ISO
- Hsd11b1 (hydroxysteroid 11-beta dehydrogenase 1): involved in, IBA
- Cyp3a2 (cytochrome P450, family 3, subfamily a, polypeptide 2): involved in, ISO
- Cyp1b1 (cytochrome P450, family 1, subfamily b, polypeptide 1): involved in, IBA
- Cyp27b1 (cytochrome P450, family 27, subfamily b, polypeptide 1): involved in, IEA

Further genes annotated to more specific terms (18):
Akr1c14, Akr1c3, Akr1d1, Apoe, Cyp19a1, Cyp39a1, Cyp46a1, Cyp7a1, Fgf23, Hsd17b11, Hsd17b6, Hsd3b7, Scarb1, Spp1, Srd5a1, Sult1e1, Ugt1a7c, Ywhah
